microRNA set: Ldha
Species: Rattus norvegicus
Database: miEAA, miRTarBase mature

microRNAs (1):
- rno-miR-378a-3p
